Organism: Schizosaccharomyces pombe
Source: PomBase single-locus phenotype annotations

Genes whose perturbation gives this phenotype (1):
- pob3 (histone H2A-H2B chaperone, FACT complex subunit Pob3): pob3delta (deletion, Chromatin immunoprecipitation experiment) PMID:34731638

Phenotype: increased histone exchange at subtelomeric heterochromatin {EXACT="increased histone exchange at subtelomeric heterochromatin"}
A cellular process phenotype in which histone exchange at subtelomeric heterochromatin is increased. Histone exchange is replacement, within chromatin, of resident histones or histone subunits with alternative, sometimes variant, histones or subunits.
Identifier: FYPO:0007892
Parent terms: is a abnormal histone exchange
